microRNA set: chr11 28746191 28763835
Species: Mus musculus
Database: miEAA, miRBase Cluster precursor

microRNAs (4):
- mmu-mir-216a
- mmu-mir-216c
- mmu-mir-217
- mmu-mir-216b
